Organism: Homo sapiens
Source: Harmonizome dataset GO Biological Process Annotations 2015
Set type: biological process

Genes (9):
- PMP22 (peripheral myelin protein 22)
- MYLK (myosin light chain kinase)
- EMP2 (epithelial membrane protein 2)
- LPAR3 (lysophosphatidic acid receptor 3)
- P2RX7 (purinergic receptor P2X 7)
- LPAR1 (lysophosphatidic acid receptor 1)
- ROCK1 (Rho associated coiled-coil containing protein kinase 1)
- EMP1 (epithelial membrane protein 1)
- EMP3 (epithelial membrane protein 3 (MAM blood group))

Gene list: bleb assembly
The assembly of a bleb, a cell extension characterized by rapid formation, rounded shape, and scarcity of organelles within the protrusions. (Gene Ontology, GO_0032060)
Link: http://amigo.geneontology.org/amigo/term/GO:0032060
